Organism: Drosophila melanogaster
Source: FlyEnrichr library GO Biological Process 2018
Set type: genes annotated to a Gene Ontology biological process

Genes (10):
Pop4, Rpp30, mldr, Rpp21, Pop1, Pop5, Rpp14a, Rpp20, Rpp25, Rpp14b

Gene set: tRNA 5'-leader removal (GO:0001682)
